microRNA set: GO0048185 activin binding
Species: Mus musculus
Database: miEAA, miRWalk GO mature

microRNAs (22):
- mmu-let-7b-5p
- mmu-miR-122-5p
- mmu-miR-124-3p
- mmu-miR-136-5p
- mmu-miR-145a-5p
- mmu-miR-149-5p
- mmu-miR-15a-5p
- mmu-miR-17-5p
- mmu-miR-181a-5p
- mmu-miR-19b-3p
- mmu-miR-210-3p
- mmu-miR-24-3p
- mmu-miR-26a-5p
- mmu-miR-29b-3p
- mmu-miR-301b-3p
- mmu-miR-324-3p
- mmu-miR-340-5p
- mmu-miR-455-3p
- mmu-miR-503-5p
- mmu-miR-541-5p
- mmu-miR-7b-5p
- mmu-miR-9-5p
